Gene list: FOXD3-AS1
Species: Homo sapiens
Database: Enrichr library lncHUB lncRNA Co-Expression
Set type: genes whose expression correlates most with the named gene across public RNA-seq samples
Resource: https://amp.pharm.mssm.edu/lnchub/

Genes (100):
- ALX1 (ALX homeobox 1)
- AP1S2 (adaptor related protein complex 1 subunit sigma 2)
- ARGFX (arginine-fifty homeobox)
- ATAD3B (ATPase family AAA domain containing 3B)
- C10orf90 (chromosome 10 open reading frame 90)
- CDC25A (cell division cycle 25A)
- CDK2 (cyclin dependent kinase 2)
- CDX4 (caudal type homeobox 4)
- CFAP95 (cilia and flagella associated protein 95)
- CHCHD6 (coiled-coil-helix-coiled-coil-helix domain containing 6)
- CRIPTO (cripto, EGF-CFC family member)
- DCAF4 (DDB1 and CUL4 associated factor 4)
- DND1 (DND microRNA-mediated repression inhibitor 1)
- DNMT3B (DNA methyltransferase 3 beta)
- DNMT3L (DNA methyltransferase 3 like)
- DPPA2 (developmental pluripotency associated 2)
- DPPA3 (developmental pluripotency associated 3)
- DPPA4 (developmental pluripotency associated 4)
- EXTL1 (exostosin like glycosyltransferase 1)
- FOXD3 (forkhead box D3)
- FOXH1 (forkhead box H1)
- FRAT2 (FRAT regulator of Wnt signaling pathway 2)
- GBX2 (gastrulation brain homeobox 2)
- GDF3 (growth differentiation factor 3)
- GPR19 (G protein-coupled receptor 19)
- HES3 (hes family bHLH transcription factor 3)
- HESX1 (HESX homeobox 1)
- HOXB1 (homeobox B1)
- JARID2 (jumonji and AT-rich interaction domain containing 2)
- KHDC1L (KH domain containing 1 like)
- KLF17 (KLF transcription factor 17)
- KLF18 (KLF transcription factor 18)
- KTI12 (KTI12 chromatin associated homolog)
- LIN28A (lin-28 RNA binding posttranscriptional regulator A)
- LIN28B (lin-28 RNA binding posttranscriptional regulator B)
- LZTS1 (leucine zipper tumor suppressor 1)
- MAD2L2 (mitotic arrest deficient 2 like 2)
- MBD3L2 (methyl-CpG binding domain protein 3 like 2)
- MBD3L2B (methyl-CpG binding domain protein 3 like 2B)
- MBD3L4 (methyl-CpG binding domain protein 3 like 4)
- MBD3L5 (methyl-CpG binding domain protein 3 like 5)
- MIA (MIA SH3 domain containing)
- MIA-RAB4B (MIA-RAB4B readthrough (NMD candidate))
- MLANA (melan-A)
- MMP17 (matrix metallopeptidase 17)
- MRS2 (magnesium transporter MRS2)
- MSTO1 (misato mitochondrial distribution and morphology regulator 1)
- NANOG (Nanog homeobox)
- NLRP2 (NLR family pyrin domain containing 2)
- NLRP7 (NLR family pyrin domain containing 7)
- NODAL (nodal growth differentiation factor)
- NOP2 (NOP2 nucleolar protein)
- ORC1 (origin recognition complex subunit 1)
- PFAS (phosphoribosylformylglycinamidine synthase)
- PLOD3 (procollagen-lysine,2-oxoglutarate 5-dioxygenase 3)
- PMEL (premelanosome protein)
- POLR3G (RNA polymerase III subunit G)
- POU5F1 (POU class 5 homeobox 1)
- POU5F1B (POU class 5 homeobox 1B)
- PPT2 (palmitoyl-protein thioesterase 2)
- PRDM14 (PR/SET domain 14)
- PRR23B (proline rich 23B)
- PSEN2 (presenilin 2)
- RENBP (renin binding protein)
- RFC2 (replication factor C subunit 2)
- RPUSD3 (RNA pseudouridine synthase D3)
- SEMA6A (semaphorin 6A)
- SERPINB9 (serpin family B member 9)
- SHPK (sedoheptulokinase)
- SLC24A5 (solute carrier family 24 member 5)
- SLC45A2 (solute carrier family 45 member 2)
- SLC7A3 (solute carrier family 7 member 3)
- SNRPC (small nuclear ribonucleoprotein polypeptide C)
- SOX10 (SRY-box transcription factor 10)
- SRM (spermidine synthase)
- TEAD4 (TEA domain transcription factor 4)
- TERF1 (telomeric repeat binding factor 1)
- TLE7 (TLE family member 7)
- TMSB15B (thymosin beta 15B)
- TNFRSF8 (TNF receptor superfamily member 8)
- TPRX1 (tetrapeptide repeat homeobox 1)
- TRIM60 (tripartite motif containing 60)
- TRIM64B (tripartite motif containing 64B)
- TRIM71 (tripartite motif containing 71)
- TRIM75 (tripartite motif containing 75)
- TRIML2 (tripartite motif family like 2)
- UPP1 (uridine phosphorylase 1)
- UQCRHL (ubiquinol-cytochrome c reductase hinge protein like)
- USP44 (ubiquitin specific peptidase 44)
- UTF1 (undifferentiated embryonic cell transcription factor 1)
- WDR46 (WD repeat domain 46)
- ZCCHC17 (zinc finger CCHC-type containing 17)
- ZFP42 (ZFP42 zinc finger protein)
- ZFP57 (ZFP57 zinc finger protein)
- ZIC3 (Zic family zinc finger 3)
- ZNF157 (zinc finger protein 157)
- ZNF398 (zinc finger protein 398)
- ZNF878 (zinc finger protein 878)
- ZSCAN10 (zinc finger and SCAN domain containing 10)
- ZYG11A (zyg-11 family member A, cell cycle regulator)
